Organism: Homo sapiens
Source: Harmonizome dataset NURSA Protein Complexes
Set type: protein complex
Association: protein-protein complex associations by identification of protein in complex recovered using IP-MS
Measurement: protein complex by immuno-precipitation followed by mass spectrometry

Genes (100):
ACTA1 ACTB ACTC1 ACTN4 ALDOA ALYREF ANKRD62 B3GLCT CDK7 CLTC CPSF6 CRBN DCD DDX17 DDX3Y DDX5 DDX50 DHX9 DKC1 EIF4A2 ELOC ERCC6 FASN FLNA GAPDH
GATAD2A GTF2H2B GTSE1 HNRNPA1 HNRNPA2B1 HNRNPAB HNRNPC HNRNPF HNRNPU HSP90AA1 HSP90AB1 HSPA1B HSPA5 HSPA6 HSPA8 HSPB1 IFI44 IFI44L ILF2 KPNB1 MARS1 MATR3 NCOA3 NHP2 NOL11
NONO NOP56 NPM1 NUCLEOLIN NUDT21 NUMA1 PCBP1 PCBP2 PCMTD1 PCMTD2 POLR1A POLR1C POLR1G PRMT1 PRPF19 RAB1A RAB7A RBM15 RBMXL1 RFC2 RPL11 RPL3 RPL31 RPRD2 RPS14
RPS3 RPS8 RUVBL1 SEPTIN2 SF3B3 SFPQ SMARCA4 SMARCB1 SNRNP200 SNRPE SPOUT1 SSB SYCP2L TARDBP TBC1D20 TBL3 TCOF1 TOP1 TOP2A TOP2B TPRKB TUBA1B TUBA3E TUBB UBTF

Gene set: SC-7216 ()
